Organism: Macaca mulatta
Source: Gene Ontology annotations
Aspect: molecular function
Evidence codes: IBA biological aspect of ancestor; IEA electronic annotation

Genes annotated directly (1):
- PPME1: enables, IEA; IBA

GO term: protein methylesterase activity
Catalysis of the reaction: protein amino acid methyl ester + H2O = protein amino acid + methanol.
Identifier: GO:0051723
Synonyms: protein carboxylic ester hydrolase activity
Parent terms: is a carboxylic ester hydrolase activity; is a catalytic activity, acting on a protein
